# eye (part 6 of 6)

Organism: Danio rerio
Source: ZFIN single-gene phenotypes, by affected structure or process
Aspect: zebrafish anatomy
Further genes annotated only to more specific terms: 589

Cavitated compound organ that consists of the neural retina, lens, cornea and iris and is the sensory apparatus of the visual system.

Genes whose perturbation gives this phenotype, continued:
- tmie: (decreased size) WT + MO1-tmie ZDB-PUB-080324-3
- tmx3a: (decreased size) WT + MO2-tmx3a ZDB-PUB-100525-9; (decreased size) WT + MO1-tmx3a ZDB-PUB-100525-9; (malformed) WT + MO1-tmx3a ZDB-PUB-100525-9
- tnfaip1: (decreased size) tnfaip1<zf4096/zf4096> (TU) ZDB-PUB-230528-44
- toe1: (decreased size) AB/TU + MO2-toe1 ZDB-PUB-170117-3; (decreased size) AB/TU + MO1-toe1 ZDB-PUB-170117-3
- top2a: (decreased size) top2a<hi3635Tg/hi3635Tg> ZDB-PUB-111129-29; (decreased size) top2a<ucd3/ucd3> (AB) ZDB-PUB-111129-29; (decreased size) top2a<ucd3/+>; top2a<hi3635Tg/+> ZDB-PUB-111129-29; 2 more
- toporsa (topoisomerase I binding, arginine/serine-rich a): (decreased size) WT + MO1-toporsa ZDB-PUB-101222-34
- tp53: (neoplastic) tp53<zy7/+> (AB) ZDB-PUB-100119-13; (neoplastic) tp53<zy7/zy7> (AB) ZDB-PUB-100119-13; (apoptotic process decreased process quality) tp53<zdf1/zdf1>; ba2Tg ZDB-PUB-210929-29
- tp73: (decreased size) WT + MO1-tp73 + MO2-tp73 ZDB-PUB-080422-7
- tpcn2: (decreased pigmentation) tpcn2<dhkz1a/dhkz1a> (AB/TU) ZDB-PUB-170410-9
- tpm4a: (decreased size) WT + MO5-tpm4a ZDB-PUB-080630-18
- tpp1: (decreased size) TL + MO1-tpp1 ZDB-PUB-130423-4; (decreased size) tpp1<sa11/sa11> ZDB-PUB-130423-4; (decreased size) TL + MO2-tpp1 ZDB-PUB-130423-4; 2 more
- traf4a: (apoptotic process increased occurrence) traf4a<ca301/ca301> + MO1-traf4a ZDB-PUB-180703-2
- trappc11: (decreased size) trappc11<hi1532bTg> ZDB-PUB-060503-2; (decreased size) trappc11<hi1532bTg/hi1532bTg> ZDB-PUB-040708-1; (decreased size) trappc11<hi1532bTg> ZDB-PUB-110519-27
- trappc14: (decreased size) WT + MO1-trappc14 ZDB-PUB-190902-4
- trdmt1 (tRNA aspartic acid methyltransferase 1): (malformed) WT + MO1-trdmt1 ZDB-PUB-070302-1; (decreased size) WT + MO1-trdmt1 ZDB-PUB-070302-1
- tre: (decreased size) tre<s645/s645> ZDB-PUB-080519-1; (decreased size) tre<s425/s425> ZDB-PUB-080519-1
- trim33: (macrophage decreased amount) trim33<tb222b/tb222b> (TU) ZDB-PUB-170721-7
- trnt1: (decreased size) trnt1<hi1167Tg> ZDB-PUB-060503-2; (decreased size) trnt1<hi343Tg/hi343Tg> ZDB-PUB-040708-1; (decreased size) WT + MO2-trnt1 ZDB-PUB-151024-2; 1 more
- trpc1: (decreased size) y1Tg + MO1-trpc1 ZDB-PUB-100302-15
- trpm7: (decreased size) trpm7<tz310c> ZDB-PUB-060503-2; (decreased pigmentation) trpm7<agu75/agu75> ZDB-PUB-240707-12; (decreased size) trpm7<tz310c/tz310c> ZDB-PUB-970210-32
- trrap: (decreased diameter) WT + CRISPR4-trrap + CRISPR5-trrap ZDB-PUB-211224-4; (decreased diameter) trrap<uy45/uy45> ZDB-PUB-211224-4
- tsc2: (protein serine/threonine kinase activity increased occurrence) tsc2<vu242/vu242> (AB) ZDB-PUB-101027-19
- tsr2: (decreased size) tsr2<hi1116aTg/hi1116aTg> ZDB-PUB-040708-1; (decreased size) tsr2<hi1116aTg> ZDB-PUB-060503-2
- ttc17: (malformed) WT + MO1-ttc17 ZDB-PUB-140402-20; (malformed) WT + MO2-ttc17 ZDB-PUB-140402-20
- ttc27: (decreased size) ttc27<hi1257Tg> ZDB-PUB-060503-2; (decreased size) ttc27<hi1257Tg/hi1257Tg> ZDB-PUB-040708-1
- ttc8: (decreased size) TL + MO3-ttc8 ZDB-PUB-100726-9; (decreased distance eye) TL + MO3-ttc8 ZDB-PUB-100726-9; (fused with eye) WT + MO3-ttc8 ZDB-PUB-080501-6
- ttk: (decreased size) ttk<hi1830Tg> ZDB-PUB-060503-2
- ttn.2: (decreased size) ttn.2<m171/m171> ZDB-PUB-140224-11; (decreased size) ttn.2<m171/m171> ZDB-PUB-170525-7; (decreased size) ttn.2<sa787/sa787> (TL) ZDB-PUB-120207-1
- tubg1: (decreased size) tubg1<hi3785Tg/hi3785Tg> ZDB-PUB-040708-1; (decreased size) tubg1<hi3785Tg> ZDB-PUB-060503-2
- tubgcp3: (decreased size) tubgcp3<zf3126/zf3126> ZDB-PUB-190611-5
- tubgcp4: (decreased size) WT + MO2-tubgcp4 ZDB-PUB-150331-15; (decreased size) WT + MO1-tubgcp4 ZDB-PUB-150331-15; (decreased diameter) WT + MO1-tubgcp4 ZDB-PUB-150331-15
- tulp1b: (decreased amount) tulp1b<hzu19/hzu19> ZDB-PUB-221119-1; (absent) tulp1b<hzu19/hzu19> ZDB-PUB-221119-1
- turbulent: (decreased size) turbulent<m125/m125> (AB) ZDB-PUB-970210-22; (decreased size) turbulent<m125> (AB) ZDB-PUB-060503-2
- twist1b: (absent) WT + MO1-twist1b ZDB-PUB-111122-21; (absent) WT + MO2-twist1b ZDB-PUB-111122-21
- twist2: (decreased size) zf13Tg + MO2-twist2 ZDB-PUB-200423-7
- twist3: (protruding) zf13Tg + MO3-twist3 ZDB-PUB-200423-7; (decreased size) zf13Tg + MO3-twist3 ZDB-PUB-200423-7
- twn: (quality) twn<m359> (AB) ZDB-PUB-060503-2
- tyms: (decreased size) tyms<hi3510Tg/hi3510Tg> ZDB-PUB-040708-1; (pigmented) tyms<hi3510Tg/hi3510Tg> ZDB-PUB-040708-1; (decreased size) tyms<hi3510Tg/hi3510Tg> ZDB-PUB-141009-4; 1 more
- tyr: (unpigmented) WT + CRISPR54-tyr + CRISPR55-tyr + CRISPR56-tyr + CRISPR57-tyr ZDB-PUB-210109-25; (decreased size) tyr<ck112a/ck112a> ZDB-PUB-161102-1; (catechol oxidase activity disrupted) tyr<tk20/tk20> ZDB-PUB-970108-4; 1 more
- tyro3: (anatomical region edematous) WT + MO1-tyro3 ZDB-PUB-181116-2
- u2af1: (decreased size) u2af1<hi199Tg/hi199Tg> ZDB-PUB-040708-1
- uba2: (decreased size) uba2<nni101/nni101> (AB/TL) ZDB-PUB-210528-4
- ube2ib: (decreased size) WT + MO1-ube2ib ZDB-PUB-061020-39; (decreased size) WT + MO2-ube2ib ZDB-PUB-090828-22; (apoptotic) WT + MO1-ube2ib ZDB-PUB-061020-39
- ube3d: (decreased size) TU + MO1-ube3d ZDB-PUB-200403-152; (apoptotic process increased process quality) TU + MO1-ube3d ZDB-PUB-200403-152
- ufd1l: (decreased size) ufd1l<hi3471Tg/hi3471Tg> ZDB-PUB-040708-1; (decreased size) ufd1l<hi3471Tg> ZDB-PUB-060503-2
- uhi: (quality) uhi<m476> (AB) ZDB-PUB-060503-2; (quality) uhi<m172> (AB) ZDB-PUB-060503-2
- uhrf1: (morphology) uhrf1<hi272Tg>; gz15aTg ZDB-PUB-150108-8; (decreased size) uhrf1<hi3020Tg> ZDB-PUB-060503-2; (decreased circumference) AB + MO1-uhrf1 + MO4-tp53 ZDB-PUB-111117-46; 8 more
- unc45b: (decreased size) unc45b<sb60/sb60> ZDB-PUB-170525-7; (decreased area) unc45b<sb60/sb60> ZDB-PUB-170525-7; (decreased size) unc45b<sb60/sb60> ZDB-PUB-070629-29; 2 more
- unm_au16: (decreased size) unm_au16<au16/au16> ZDB-PUB-121130-16
- unm_au17: (decreased size) unm_au17<au17/au17> ZDB-PUB-121130-16
- unm_au19: (decreased size) unm_au19<au19/au19> ZDB-PUB-121130-16
- unm_au20: (decreased size) unm_au20<au20/au20> ZDB-PUB-121130-16
- unm_au22: (decreased size) unm_au22<au22/au22> ZDB-PUB-121130-16
- unm_au4: (anterior region abnormal) unm_au4<au4/au4> ZDB-PUB-121130-16; (decreased size) unm_au4<au4/au4> ZDB-PUB-121130-16
- unm_au6: (decreased size) unm_au6<au6/au6> ZDB-PUB-121130-16
- unm_m210: (decreased size) unm_m210<m210/m210> (AB) ZDB-PUB-970210-22; (decreased size) unm_m210<m210> (AB) ZDB-PUB-060503-2
- unm_m220: (decreased size) unm_m220<m220> (AB) ZDB-PUB-060503-2; (decreased size) unm_m220<m220/m220> (AB) ZDB-PUB-970210-22
- unm_m283: (decreased size) unm_m283<m283> (AB) ZDB-PUB-060503-2; (decreased size) unm_m283<m283/m283> (AB) ZDB-PUB-970210-22
- unm_m287: (decreased size) unm_m287<m287> (AB) ZDB-PUB-060503-2
- unm_m393: (decreased size) unm_m393<m393/m393> (AB) ZDB-PUB-970210-22; (quality) unm_m393<m393> (AB) ZDB-PUB-060503-2
- unm_m394: (decreased size) unm_m394<m394/m394> (AB) ZDB-PUB-970210-22; (decreased size) unm_m394<m394> (AB) ZDB-PUB-060503-2
- unm_m489: (decreased size) unm_m489<m489> (AB) ZDB-PUB-060503-2; (decreased size) unm_m489<m489/m489> (AB) ZDB-PUB-970210-22
- unm_m573: (quality) unm_m573<m573> (AB) ZDB-PUB-060503-2
- unm_m621: (decreased size) unm_m621<m621> (AB) ZDB-PUB-060503-2
- unm_m668: (decreased size) unm_m668<m668> (AB) ZDB-PUB-060503-2
- unm_m708: (decreased size) unm_m708<m708> (AB) ZDB-PUB-060503-2
- unm_m756: (decreased size) unm_m756<m756> (AB) ZDB-PUB-060503-2
- unm_m771: (decreased size) unm_m771<m771/m771> (AB) ZDB-PUB-970210-22; (decreased size) unm_m771<m771> (AB) ZDB-PUB-060503-2
- unm_s111: (decreased size) unm_s111<s111> ZDB-PUB-060503-2
- unm_s168: (decreased size) unm_s168<s168> ZDB-PUB-060503-2
- unm_s181: (decreased size) unm_s181<s181> ZDB-PUB-060503-2
- unm_s332: (decreased size) unm_s332<s332> ZDB-PUB-060503-2
- unm_s507: (decreased size) unm_s507<s507> ZDB-PUB-060503-2
- unm_s509: (decreased size) unm_s509<s509> ZDB-PUB-060503-2
- unm_s545: (decreased size) unm_s545<s545> ZDB-PUB-060503-2
- unm_s547: (decreased size) unm_s547<s547> ZDB-PUB-060503-2
- unm_sj44: (edematous) unm_sj44<sj44/sj44>; sj1Tg; y1Tg ZDB-PUB-170404-17
- unm_swuv26d: (fused with eye) unm_swuv26d<swuv26d/swuv26d> (AB/TU) ZDB-PUB-150401-7
- unm_t30187: (structure) unm_t30187<t30187> (TU) ZDB-PUB-060606-1
- unm_t30188: (structure) unm_t30188<t30188> (TU) ZDB-PUB-060606-1
- unm_t30189: (structure) unm_t30189<t30189> (TU) ZDB-PUB-060606-1
- unm_t30248: (increased size) unm_t30248<t30248> (TU) ZDB-PUB-060606-1
- unm_t30290: (structure) unm_t30290<t30290> (TU) ZDB-PUB-060606-1
- unm_t30316: (quality) unm_t30316<t30316> (TU) ZDB-PUB-060606-1
- unm_t30317: (quality) unm_t30317<t30317> (TU) ZDB-PUB-060606-1
- unm_t30318: (quality) unm_t30318<t30318> (TU) ZDB-PUB-060606-1
- unm_t30509: (increased size) unm_t30509<t30509> (TU) ZDB-PUB-060606-1
- unm_t30510: (degenerate) unm_t30510<t30510> (TU) ZDB-PUB-060606-1
- unm_t30613: (increased size) unm_t30613<t30613> (TU) ZDB-PUB-060606-1
- unm_t30759: (increased size) unm_t30759<t30759> (TU) ZDB-PUB-060606-1
- unm_t30762: (decreased size) unm_t30762<t30762> (TU) ZDB-PUB-060606-1
- unm_t30802: (structure) unm_t30802<t30802> (TU) ZDB-PUB-060606-1
- unm_t30978: (structure) unm_t30978<t30978> (TU) ZDB-PUB-060606-1
- unm_t30979: (structure) unm_t30979<t30979> (TU) ZDB-PUB-060606-1
- unm_t30980: (structure) unm_t30980<t30980> (TU) ZDB-PUB-060606-1
- unm_ta42: (quality) unm_ta42<ta42> ZDB-PUB-060503-2; (decreased size) unm_ta42<ta42/ta42> ZDB-PUB-970210-29
- unm_ta53b: (decreased size) unm_ta53b<ta53b/ta53b> ZDB-PUB-970210-19
- unm_ta85d: (decreased size) unm_ta85d<ta85d/ta85d> ZDB-PUB-970210-29
- unm_tc11a: (decreased size) unm_tc11a<tc11a/tc11a> ZDB-PUB-970210-19
- unm_tc234d: (decreased size) unm_tc234d<tc234d> ZDB-PUB-060503-2; (decreased size) unm_tc234d<tc234d/tc234d> ZDB-PUB-970210-16
- unm_tc234e: (decreased size) unm_tc234e<tc234e> ZDB-PUB-060503-2; (decreased size) unm_tc234e<tc234e/tc234e> ZDB-PUB-970210-19
- unm_tc280d: (decreased size) unm_tc280d<tc280d> ZDB-PUB-060503-2
- unm_tc294a: (decreased size) unm_tc294a<tc294a/tc294a> ZDB-PUB-970210-19; (decreased size) unm_tc294a<tc294a/tc294a> ZDB-PUB-970210-29
- unm_tc31: (decreased size) unm_tc31<tc31/tc31> ZDB-PUB-970210-19; (decreased size) unm_tc31<tc31> ZDB-PUB-060503-2
- unm_tc311x: (decreased size) unm_tc311x<tc311x> (TU) ZDB-PUB-060503-2
- unm_te322: (decreased size) unm_te322<te322/te322> ZDB-PUB-970210-19; (decreased size) unm_te322<te322> ZDB-PUB-060503-2
- unm_te356b: (decreased size) unm_te356b<te356b/te356b> ZDB-PUB-970210-19
- unm_te374b: (decreased size) unm_te374b<te374b/te374b> ZDB-PUB-970210-32; (decreased size) unm_te374b<te374b> ZDB-PUB-060503-2
- unm_tft131: (decreased size) unm_tft131<tft131/tft131> (AB) ZDB-PUB-110119-23
- unm_tft18: (decreased size) unm_tft18<tft18/tft18> (AB) ZDB-PUB-110119-23
- unm_tft30: (decreased size) unm_tft30<tft30/tft30> (AB) ZDB-PUB-110119-23
- unm_tft48: (decreased size) unm_tft48<tft48/tft48> (AB) ZDB-PUB-110119-23
- unm_tft8: (decreased size) unm_tft8<tft8/tft8> (AB) ZDB-PUB-110119-23
- unm_tft85: (decreased size) unm_tft85<tft85/tft85> (AB) ZDB-PUB-110119-23
- unm_tg226: (decreased size) unm_tg226<tg226> ZDB-PUB-060503-2
- unm_tg239a: (decreased size) unm_tg239a<tg239a/tg239a> ZDB-PUB-970210-29; (quality) unm_tg239a<tg239a> ZDB-PUB-060503-2
- unm_tg279: (decreased size) unm_tg279<tg279/tg279> ZDB-PUB-970210-19; (decreased size) unm_tg279<tg279/tg279> ZDB-PUB-970210-29; (decreased size) unm_tg279<tg279> ZDB-PUB-060503-2
- unm_th05d: (quality) unm_th05d<th05d> ZDB-PUB-060503-2; (morphology) unm_th05d<th05d/th05d> ZDB-PUB-970210-30
- unm_th9: (decreased size) unm_th9<th9/th9> ZDB-PUB-970210-29
- unm_tj20a: (decreased size) unm_tj20a<tj20a/tj20a> ZDB-PUB-970210-19
- unm_tj20c: (decreased size) unm_tj20c<tj20c> ZDB-PUB-060503-2; (decreased size) unm_tj20c<tj20c/tj20c> ZDB-PUB-970210-19
- unm_tj229g: (decreased size) unm_tj229g<tj229g/tj229g> ZDB-PUB-970210-19; (decreased size) unm_tj229g<tj229g> ZDB-PUB-060503-2; (decreased size) unm_tj229g<tj229g/tj229g> ZDB-PUB-970210-29
- unm_tj266c: (decreased size) unm_tj266c<tj266c/tj266c> ZDB-PUB-970210-16; (decreased size) unm_tj266c<tj266c/tj266c> ZDB-PUB-970210-32
- unm_tk254b: (decreased size) unm_tk254b<tk254b> ZDB-PUB-060503-2; (decreased size) unm_tk254b<tk254b/tk254b> ZDB-PUB-970210-16
- unm_tl17a: (decreased size) unm_tl17a<tl17a/tl17a> ZDB-PUB-970210-29; (decreased size) unm_tl17a<tl17a> ZDB-PUB-060503-2
- unm_tl17e: (decreased size) unm_tl17e<tl17e/tl17e> ZDB-PUB-970210-19
- unm_tl43f: (decreased size) unm_tl43f<tl43f/tl43f> ZDB-PUB-970210-19
- unm_tm102e: (decreased size) unm_tm102e<tm102e/tm102e> ZDB-PUB-970210-29
- unm_tm107: (decreased size) unm_tm107<tm107/tm107> ZDB-PUB-970210-32
- unm_tm130g: (decreased size) unm_tm130g<tm130g> (TU) ZDB-PUB-060503-2
- unm_tm28: (decreased size) unm_tm28<tm28> ZDB-PUB-060503-2
- unm_tm308: (decreased size) unm_tm308<tm308> ZDB-PUB-060503-2
- unm_tm42d: (decreased size) unm_tm42d<tm42d/tm42d> ZDB-PUB-970210-29
- unm_tm46b: (decreased size) unm_tm46b<tm46b/tm46b> ZDB-PUB-970210-29
- unm_tm79c: (decreased size) unm_tm79c<tm79c/tm79c> ZDB-PUB-970210-19
- unm_tm81: (decreased size) unm_tm81<tm81/tm81> ZDB-PUB-970210-19
- unm_tm83c: (decreased size) unm_tm83c<tm83c> ZDB-PUB-060503-2; (decreased size) unm_tm83c<tm83c/tm83c> ZDB-PUB-970210-29
- unm_tm88e: (decreased size) unm_tm88e<tm88e/tm88e> ZDB-PUB-970210-29
- unm_tm9d: (decreased size) unm_tm9d<tm9d> ZDB-PUB-060503-2; (decreased size) unm_tm9d<tm9d/tm9d> ZDB-PUB-970210-29
- unm_tn14: (decreased size) unm_tn14<tn14/tn14> ZDB-PUB-970210-29
- unm_tn15: (decreased size) unm_tn15<tn15/tn15> ZDB-PUB-970210-16; (decreased size) unm_tn15<tn15> ZDB-PUB-060503-2
- unm_tn20c: (decreased size) unm_tn20c<tn20c/tn20c> ZDB-PUB-970210-29
- unm_to119e: (morphology) unm_to119e<to119e/to119e> ZDB-PUB-970210-30; (quality) unm_to119e<to119e> ZDB-PUB-060503-2
- unm_to15d: (decreased size) unm_to15d<to15d/to15d> ZDB-PUB-970210-19
- unm_tp230: (decreased size) unm_tp230<tp230/tp230> ZDB-PUB-970210-29; (decreased size) unm_tp230<tp230> ZDB-PUB-060503-2; (decreased size) unm_tp230<tp230/tp230> ZDB-PUB-970210-19
- unm_tp32: (decreased size) unm_tp32<tp32/tp32> ZDB-PUB-970210-36
- unm_tp46: (decreased size) unm_tp46<tp46/tp46> ZDB-PUB-970210-29
- unm_tq235b: (decreased size) unm_tq235b<tq235b/tq235b> ZDB-PUB-970210-19; (decreased size) unm_tq235b<tq235b/tq235b> ZDB-PUB-970210-29; (decreased size) unm_tq235b<tq235b> ZDB-PUB-060503-2
- unm_tq262a: (decreased size) unm_tq262a<tq262a/tq262a> ZDB-PUB-970210-32; (decreased size) unm_tq262a<tq262a/tq262a> ZDB-PUB-970210-16; (decreased size) unm_tq262a<tq262a> ZDB-PUB-060503-2
- unm_ts276f: (decreased size) unm_ts276f<ts276f> ZDB-PUB-060503-2; (decreased size) unm_ts276f<ts276f/ts276f> ZDB-PUB-970210-19
- unm_ts40: (decreased size) unm_ts40<ts40/ts40> ZDB-PUB-970210-19; (decreased size) unm_ts40<ts40> ZDB-PUB-060503-2
- unm_tt227c: (decreased size) unm_tt227c<tt227c/tt227c> ZDB-PUB-970210-29
- unm_tt279c: (decreased size) unm_tt279c<tt279c> ZDB-PUB-060503-2
- unm_tu13: (decreased size) unm_tu13<tu13/tu13> ZDB-PUB-970210-19
- unm_tu202: (decreased size) unm_tu202<tu202> ZDB-PUB-060503-2
- unm_tu235b: (decreased size) unm_tu235b<tu235b/tu235b> ZDB-PUB-970210-16; (decreased size) unm_tu235b<tu235b/tu235b> ZDB-PUB-970210-32; (decreased size) unm_tu235b<tu235b> ZDB-PUB-060503-2
- unm_tu274b: (decreased size) unm_tu274b<tu274b> ZDB-PUB-060503-2; (decreased size) unm_tu274b<tu274b/tu274b> ZDB-PUB-970210-16
- unm_tv56: (decreased size) unm_tv56<tv56/tv56> ZDB-PUB-970210-36
- unm_tv60c: (decreased size) unm_tv60c<tv60c/tv60c> ZDB-PUB-970210-29
- unm_tw17a: (decreased size) unm_tw17a<tw17a/tw17a> ZDB-PUB-970210-19
- unm_tw202: (decreased size) unm_tw202<tw202/tw202> ZDB-PUB-970210-19
- unm_tw3a: (decreased size) unm_tw3a<tw3a/tw3a> ZDB-PUB-970210-19
- unm_tw4: (decreased size) unm_tw4<tw4/tw4> ZDB-PUB-970210-29
- unm_tx238f: (decreased size) unm_tx238f<tx238f/tx238f> ZDB-PUB-970210-29
- unm_ty103a: (decreased size) unm_ty103a<ty103a/ty103a> ZDB-PUB-970210-29; (decreased size) unm_ty103a<ty103a/ty103a> ZDB-PUB-970210-19
- unm_ty105g: (decreased size) unm_ty105g<ty105g> ZDB-PUB-060503-2; (decreased size) unm_ty105g<ty105g/ty105g> ZDB-PUB-970210-32
- unm_ty17b: (decreased size) unm_ty17b<ty17b/ty17b> ZDB-PUB-970210-29
- unm_ty17e: (decreased size) unm_ty17e<ty17e/ty17e> ZDB-PUB-970210-19
- unm_ty19a: (decreased size) unm_ty19a<ty19a/ty19a> ZDB-PUB-970210-19
- unm_ty224: (decreased size) unm_ty224<ty224/ty224> ZDB-PUB-970210-29; (decreased size) unm_ty224<ty224> ZDB-PUB-060503-2
- unm_ty5: (decreased size) unm_ty5<ty5/ty5> ZDB-PUB-970210-29; (decreased size) unm_ty5<ty5> ZDB-PUB-060503-2
- unm_ty6z: (decreased size) unm_ty6z<ty6z/ty6z> ZDB-PUB-970210-36
- unm_ty77z: (decreased size) unm_ty77z<ty77z/ty77z> ZDB-PUB-970210-36
- unm_ty7c: (decreased size) unm_ty7c<ty7c/ty7c> ZDB-PUB-970210-29
- unm_ty85a: (decreased size) unm_ty85a<ty85a/ty85a> ZDB-PUB-970210-19
- unm_tz284: (decreased size) unm_tz284<tz284/tz284> ZDB-PUB-970210-16; (decreased size) unm_tz284<tz284> ZDB-PUB-060503-2; (decreased size) unm_tz284<tz284/tz284> ZDB-PUB-970210-32
- unm_zf628: (decreased size) unm_zf628<zf628/zf628>; sj2Tg ZDB-PUB-141127-2
- unm_zf629: (decreased size) unm_zf629<zf629/zf629>; sj2Tg ZDB-PUB-141127-2
- unm_zf630: (decreased size) unm_zf630<zf630/zf630>; sj2Tg ZDB-PUB-141127-2
- unm_zf631: (decreased size) unm_zf631<zf631/zf631>; sj2Tg ZDB-PUB-141127-2
- unm_zf632: (decreased size) unm_zf632<zf632/zf632>; sj2Tg ZDB-PUB-141127-2
- unm_zf634: (decreased size) unm_zf634<zf634/zf634>; sj2Tg ZDB-PUB-141127-2
- upk3b: (morphology) WT + MO1-upk3b ZDB-PUB-120807-17
- usb1: (decreased size) AB + MO2-usb1 ZDB-PUB-150408-8; (decreased size) AB + MO1-usb1 ZDB-PUB-150408-8
- ush2a (Usher syndrome 2A (autosomal recessive, mild)): (increased amount) ush2a<hzu6/hzu6> ZDB-PUB-180923-3; (decreased amount) ush2a<hzu6/hzu6> ZDB-PUB-180923-3; (decreased amount) ush2a<hzu6/hzu6> ZDB-PUB-231010-56; 1 more
- usp15: (malformed) AB + MO1-usp15 ZDB-PUB-100105-30; (decreased size) AB + MO1-usp15 ZDB-PUB-100105-30
- usp16l: (immature) AB + MO1-usp16l ZDB-PUB-100105-30
- usp18: (decreased size) WT + MO1-usp18 ZDB-PUB-100105-30
- usp19: (decreased size) WT + MO1-usp19 ZDB-PUB-100105-30
- usp20: (decreased size) WT + MO1-usp20 ZDB-PUB-100105-30
- usp21: (decreased size) WT + MO1-usp21 ZDB-PUB-100105-30
- usp24: (malformed) WT + MO1-usp24 ZDB-PUB-100105-30
- usp3: (decreased size) AB + MO2-usp3 ZDB-PUB-100105-30
- usp33: (decreased size) WT + MO1-usp33 ZDB-PUB-100105-30
- usp39: (decreased size) AB + MO1-usp39 ZDB-PUB-100105-30
- usp4: (decreased size) AB + MO1-usp4 ZDB-PUB-100105-30
- usp43a: (decreased size) AB + MO1-usp43a ZDB-PUB-100105-30
- usp45: (decreased size) WT + MO2-usp45 ZDB-PUB-181224-2; (decreased size) AB + MO1-usp45 ZDB-PUB-100105-30
- usp48: (decreased size) AB + MO1-usp48 ZDB-PUB-100105-30
- usp5: (decreased size) AB + MO1-usp5 ZDB-PUB-100105-30
- usp53a: (decreased size) AB + MO2-usp53a ZDB-PUB-100105-30
- usp7: (decreased size) AB + MO1-usp7 ZDB-PUB-100105-30
- uspl1: (decreased size) uspl1<hi3662Tg/hi3662Tg> (AB/TU) ZDB-PUB-120813-10
- utp11: (decreased size) utp11<hi2937Tg/hi2937Tg> ZDB-PUB-040708-1; (decreased size) utp11<hi2937Tg> ZDB-PUB-060503-2
- utp15 (UTP15 small subunit processome component): (decreased size) utp15<la1908/la1908>; la116Tg ZDB-PUB-111011-36; (decreased size) utp15<hi1370Tg/hi1370Tg> ZDB-PUB-040708-1
- utp25: (decreased size) utp25<hi429Tg/hi429Tg> ZDB-PUB-040708-1
- utp3: (decreased size) utp3<zju8/zju8> ZDB-PUB-190219-8
- utp4: (morphology) AB/TU + CRISPR1-utp4 + CRISPR2-utp4 ZDB-PUB-210625-3
- van: (decreased size) van<ty6d/ty6d> ZDB-PUB-970210-19; (decreased size) van<ty6d/ty6d> ZDB-PUB-970210-16; (decreased size) van<ty6d/ty6d> ZDB-PUB-970210-32
- vangl2: (decreased distance eye) vangl2<m209/m209> (AB) ZDB-PUB-970210-6; (fused with eye) vangl2<m209/m209> ZDB-PUB-020716-20; (adjacent to eye) vangl2<vu67/vu67> ZDB-PUB-170222-3; 5 more
- vars1 (valyl-tRNA synthetase 1): (decreased size) vars1<hi558Tg> ZDB-PUB-060503-2; (decreased size) vars1<hi558Tg/hi558Tg> ZDB-PUB-040708-1; (decreased size) vars1<lv101/lv101> ZDB-PUB-190214-3; 1 more
- vcp: (degeneration) WT + MO2-vcp ZDB-PUB-120503-23; (size) WT + MO2-vcp ZDB-PUB-120503-23; (nucleus aggregated) WT + MO2-vcp ZDB-PUB-120503-23; 1 more
- vcpip1: (decreased size) AB + MO1-vcpip1 ZDB-PUB-100105-30
- vdra: (decreased size) vdr<tft100/tft100> (AB) ZDB-PUB-110119-23
- vdrb: (increased amount) AB + MO2-vdrb + MO4-tp53 ZDB-PUB-190627-2
- vegfaa: (decreased size) vegfaa<bns1/bns1>; ci1Tg ZDB-PUB-160826-7; (decreased size) vegfaa<bns1/bns1> ZDB-PUB-160826-7
- vegfc: (anatomical region edematous) vegfc<um18/um18> ZDB-PUB-160914-3
- vhl (von Hippel-Lindau tumor suppressor): (increased amount) vhl<hu2117/hu2117>; y1Tg ZDB-PUB-190303-9; (has fewer parts of type hyaloid vessel) vhl<hu2117/hu2117>; y1Tg ZDB-PUB-190303-9
- vis: (decreased size) vis<m630/m630> (AB) ZDB-PUB-970210-22; (decreased size) vis<m630> (AB) ZDB-PUB-060503-2
- vps11: (decreased pigmentation) vps11<wsu1/wsu1> (AB) ZDB-PUB-110221-23; (decreased pigmentation) AB + MO1-vps11 ZDB-PUB-110221-23
- vps16: (translucent) AB + CRISPR1-vps16 ZDB-PUB-210504-13
- vps28: (decreased size) vps28<tju6/tju6> (TU) ZDB-PUB-190110-6; (decreased amount) vps28<tju6/tju6> (TU) ZDB-PUB-190110-6
- vps39: (decreased size) WT + MO1-vps39 ZDB-PUB-071219-18
- vsx1: (morphology) WT + MO1-vsx1 ZDB-PUB-140826-7
- vsx2: (closure incomplete) upo334Tg + MO4-tp53 + MO6-vsx2 ZDB-PUB-150513-12; (decreased size) AB + MO3-vsx2 ZDB-PUB-150415-1; (decreased size) WT + MO1-vsx2 ZDB-PUB-071016-4; 4 more
- wars1: (decreased size) NHGRI-1 + CRISPR1-wars1 + CRISPR2-wars1 + CRISPR3-wars1 + CRISPR4-wars1 ZDB-PUB-220712-12
- wde: (quality) wde<a7> (AB) ZDB-PUB-060503-2
- wdr1: (decreased size) wdr1<hi1532aTg> ZDB-PUB-060503-2; (decreased size) wdr1<hi1532aTg/hi1532aTg> ZDB-PUB-040708-1
- wdr11: (decreased size) AB/TL + MO1-wdr11 ZDB-PUB-171222-2; (decreased size) AB/TL + MO2-wdr11 ZDB-PUB-171222-2
- wdr12: (morphology) AB/TU + CRISPR1-wdr12 + CRISPR2-wdr12 ZDB-PUB-210625-3; (decreased size) wdr12<hi3120Tg/hi3120Tg> ZDB-PUB-040708-1; (decreased size) wdr12<hi3120Tg> ZDB-PUB-060503-2
- wdr33: (decreased size) wdr33<hi2246Tg/hi2246Tg> ZDB-PUB-040708-1; (decreased size) wdr33<hi2246Tg> ZDB-PUB-060503-2
- wdr36: (decreased size) WT + MO1-wdr36 ZDB-PUB-080515-6; (decreased size) wdr36<hi3630aTg/hi3630aTg> ZDB-PUB-080515-6; (decreased size) WT + MO2-wdr36 ZDB-PUB-080515-6; 2 more
- wdr43: (morphology) wdr43<tft001/tft001> ZDB-PUB-140410-25; (decreased size) wdr43<hi2144Tg> ZDB-PUB-060503-2
- wdr46: (necrotic) wdr46<hi1451Tg/hi1451Tg> ZDB-PUB-040708-1; (decreased size) wdr46<hi1451Tg/hi1451Tg> ZDB-PUB-040708-1
- wdr55: (decreased size) wdr55<hi2786bTg/hi2786bTg> ZDB-PUB-080908-13; (decreased size) wdr55<hi2786bTg/hi2786bTg> ZDB-PUB-040708-1; (decreased size) wdr55<hi2786bTg> ZDB-PUB-060503-2
- wdr75: (decreased size) wdr75<hi2404Tg/hi2404Tg> ZDB-PUB-040708-1; (decreased size) wdr75<hi2404Tg> ZDB-PUB-060503-2
- wdr82: (decreased size) wdr82<hi2914Tg> ZDB-PUB-060503-2; (decreased size) wdr82<hi2914Tg/hi2914Tg> ZDB-PUB-060616-39; (decreased size) wdr82<hi2914Tg/hi2914Tg> ZDB-PUB-040708-1
- web: (decreased size) web<tc288b/tc288b> ZDB-PUB-060503-2
- wib: (quality) wib<m384> (AB) ZDB-PUB-060503-2; (decreased size) wib<m384/m384> (AB) ZDB-PUB-970210-31
- wls: (decreased size) WT + MO1-wls ZDB-PUB-100726-22; (decreased size) WT + MO2-wls ZDB-PUB-100726-22
- wnt11f2: (quality) wnt11f2<tx226/tx226> ZDB-PUB-060503-2; (fused with eye) WT + MO1-wnt11f2 ZDB-PUB-041115-3; (decreased distance eye) WT + MO1-wnt11f2 ZDB-PUB-120718-8; 21 more
- wnt5a: (decreased size) WT + MO3-wnt5a ZDB-PUB-141123-7; (decreased size) WT + MO2-wnt5a ZDB-PUB-141123-7
- wnt5b (wingless-type MMTV integration site family, member 5b): (increased distance eye) WT + MO1-wnt5b ZDB-PUB-111115-2
- wnt8a: (increased size) WT + MO1-wnt8a + MO2-wnt8a ZDB-PUB-111129-1; (decreased size) WT + MO7-wnt8a ZDB-PUB-140210-26
- wnt8b: (decreased pigmentation) TU + MO2-wnt8b ZDB-PUB-230827-51
- woo: (decreased size) woo<s110> ZDB-PUB-060503-2
- wrap73: (decreased size) wrap73<idz1/idz1> ZDB-PUB-210312-6; (decreased size) WT + MO1-wrap73 ZDB-PUB-210312-6
- wtap: (decreased size) WT + MO1-wtap ZDB-PUB-140317-11
- wwox: (decreased size) WT + MO1-wwox ZDB-PUB-150205-9
- xpo1a: (decreased size) AB + MO1-xpo1a + MO4-tp53 ZDB-PUB-161007-22
- yap1: (decreased size) mw50Tg + MO1-yap1 + MO4-tp53 ZDB-PUB-140513-490; (decreased size) AB + MO2-yap1 ZDB-PUB-090429-7; (closure incomplete) yap1<nl13/nl13> ZDB-PUB-150726-2; 2 more
- yhd: (decreased size) yhd<rc1> ZDB-PUB-060503-2
- yob: (fused with eye) yob<ty44d/ty44d> ZDB-PUB-970210-33
- yoi: (quality) yoi<s121> ZDB-PUB-060503-2
- yug: (decreased size) yug<tc1/tc1> ZDB-PUB-970210-19
- yy1a: (decreased distribution) WT + MO1-yy1a ZDB-PUB-160301-1
- zbtb11: (decreased size) zbtb11<gl11/gl11> ZDB-PUB-170407-2
- zbtb17: (decreased diameter) zbtb17<t20463/t20463> ZDB-PUB-170308-8
- zbtb42: (decreased size) WT + MO1-zbtb42 ZDB-PUB-140728-23
- zc4h2: (decreased size) zc4h2<hi2729bTg> ZDB-PUB-060503-2; (decreased size) zc4h2<hi2729bTg/hi2729bTg> ZDB-PUB-040708-1; (position) zc4h2<ck035a/ck035a> ZDB-PUB-150610-4
- zcchc7: (decreased size) zcchc7<hi994Tg/hi994Tg> ZDB-PUB-040708-1; (decreased size) zcchc7<hi994Tg> ZDB-PUB-060503-2
- zea: (decreased size) zea<s156> ZDB-PUB-060503-2
- zem: (decreased size) zem<m709/m709> (AB) ZDB-PUB-970210-22; (decreased size) zem<m709> (AB) ZDB-PUB-060503-2
- zez: (quality) zez<m111> (AB) ZDB-PUB-060503-2; (quality) zez<m512> (AB) ZDB-PUB-060503-2; (quality) zez<m97> (AB) ZDB-PUB-060503-2; 1 more
- zfp36l2: (decreased size) WT + MO1-zfp36l2 ZDB-PUB-240207-1
- zfyve26: (decreased size) AB + MO2-zfyve26 ZDB-PUB-120718-41; (decreased size) AB + MO1-zfyve26 ZDB-PUB-120718-41
- zgc:112052 (zgc:112052): (decreased diameter) AB + MO1-zgc:112052 + MO4-tp53 ZDB-PUB-210112-5; (decreased size) AB + MO1-zgc:112052 ZDB-PUB-210112-5; (decreased diameter) AB + MO1-zgc:112052 ZDB-PUB-210112-5; 1 more
- zgc:162025: (absent) WT + MO2-zgc:162025 ZDB-PUB-140827-5; (decreased size) WT + MO1-zgc:162025 ZDB-PUB-140827-5; (absent) WT + MO1-zgc:162025 ZDB-PUB-140827-5; 1 more
- zmat2: (decreased size) zmat2<hi526bTg/hi526bTg> ZDB-PUB-040708-1; (decreased size) zmat2<hi526bTg> ZDB-PUB-060503-2
- znf503: (malformed) WT + MO1-znf503 ZDB-PUB-090204-20; (decreased size) WT + MO1-znf503 ZDB-PUB-090204-20
- znf513a: (decreased size) WT + MO1-znf513a ZDB-PUB-100830-5
- znf526: (fused with eye) AB + CRISPR1-znf526 + CRISPR2-znf526 ZDB-PUB-210106-29; (mislocalised) AB + CRISPR1-znf526 + CRISPR2-znf526 ZDB-PUB-210106-29; (decreased size) AB + CRISPR1-znf526 + CRISPR2-znf526 ZDB-PUB-210106-29; 2 more
- znf644a: (decreased size) AB + MO1-znf644a ZDB-PUB-160823-4
- znf644b (zinc finger protein 644b): (decreased size) AB + MO1-znf644b ZDB-PUB-160823-4
- znf703: (malformed) WT + MO1-znf703 ZDB-PUB-090204-20
- zny: (decreased size) zny<m419> (AB) ZDB-PUB-060503-2; (decreased size) zny<m419/m419> (AB) ZDB-PUB-970210-22
- zyg11: (decreased size) WT + MO1-zyg11 ZDB-PUB-200802-7

Identifier: ZFA:0000107
Synonyms: eyes
Parent terms: is a anatomical entity; is a cavitated compound organ; part of head; part of visual system
Child terms with annotated genes: pupil (20); corneal primordium (1); optic furrow (12); sclera (3); anterior segment eye (592); posterior segment eye (808)
